Factor: RGR1 (Rgr1p)
Species: Saccharomyces cerevisiae
Database: ChIP-Atlas target genes
Method: ChIP-seq peaks within 1 kb of the transcription start site, averaged over public experiments; at most 1,000 genes are listed

Genes ranked by mean peak score (1000):
YNR077C, YFL068W, YER190C-B, YML133C, YHR218W, YHL049C, YER189W, YBL111C, YPR202W, YFL064C, YLR162W, YLR161W, YLR159W, YLR156W, RRT15, YRF1-8, YRF1-5, YRF1-1, YLR462W, YEL075C, YLL066W-B, YRF1-7, YRF1-6, YRF1-3, YRF1-2,
VHR1, RGI2, SNQ2, RPL2B, UTR5, MTC7, HYP2, ANP1, MIT1, YDR524C-B, SNA2, RBA50, AGE1, YKL096C-B, CWP2, YOL166W-A, HOG1, CCW12, SPO24, YCR108C, YPR063C, ROX1, GCN4, YCR024C-B, PMP1,
GPD1, PCL1, YFR057W, SPO20, SOK2, RAP1, GIC2, TCP1, CCT6, MAM3, GPD2, ADR1, RPL36B, HAP4, IES6, GLY1, HOR7, MCM3, SRL1, ENV9, TYE7, YPL257W-A, YML040W, YLR256W-A, YLR227W-A,
YLR157C-A, YJR026W, YER137C-A, YDR365W-A, YKR041W, UTH1, YOR342C, YHR007C-A, SOD2, ERG11, TEF2, TEF1, YGR050C, FMP48, CLN1, MRX19, PDR15, YPR137C-A, YJR029W, YJR028W, YGR027W-B, YGR027W-A, YAR010C, YAH1, RPS1A,
CLN2, BBP1, PDR16, YEL073C, RPL1B, RPL1A, RSB1, MNN4, RPS24A, YDR261C-D, RPL36A, NDE1, YGL188C-A, RPS26A, COX4, PDR5, YLR410W-B, YLR410W-A, YGR161W-B, YGR161W-A, YFL002W-B, YFL002W-A, YDR210W-B, YCL020W, YCL019W,
HXT3, YKL183C-A, LOT5, FAS1, RPS30A, MRP20, SMT3, SDH7, GNP1, RPS19B, SSA1, ERD2, EFB1, SNF11, IPT1, ERG25, ATG19, ALD6, MRM2, BTN2, TPO1, ZTA1, RPS11B, FMP23, RPL23A,
ZEO1, SHR5, MDY2, POP5, FUN19, RPL42B, YJR146W, RPS4A, HMS2, ELA1, RPS3, EXG1, TEM1, RPS1B, LYS20, SCM4, SKS1, RMI1, YDR261C-C, GTA1, YGL007C-A, PMA1, FET3, AAC1, GAG1,
YLR406C-A, RPL31B, RPL17B, ATG27, RPS27A, HES1, DFR1, YPR158C-C, YOL103W-A, YGR038C-A, HIS4, YPR158W-A, YOR142W-A, YMR051C, YML045W-A, YGR161C-C, YER160C, YER159C-A, YDR316W-A, YDR098C-A, YBR012W-A, HHT2, HHF2, GID8, GAT2,
RPL27A, NAT4, MOT3, UTP6, RPS18A, CHS7, ZPR1, YGR210C, RPL28, YOR302W, CPA1, FKS1, YBL029W, YBL029C-A, YPR203W, YFL065C, RPS6B, RPS6A, YER138W-A, RPL18A, YDR034C-D, YDR034C-C, MSN2, CCS1, YER137C,
RPS25B, NUP2, AMN1, TEC1, YNL042W-B, BOP3, RPL19A, AAC3, SED1, YNL054W-A, TDH3, LEU2, IMD2, RPL35B, RPL35A, MDJ1, HSP12, ARL1, ARF2, ARF1, AFT1, KCC4, AGP1, RPL15B, YPR137C-B,
YPL257W-B, YLR157C-B, YJR027W, YER138C, YOR192C-B, TAL1, ILV5, ISU1, GIP3, UBP9, RPL16B, RPL13A, ERG5, RPS25A, SFG1, YOR292C, RPS10A, RPL11A, PRE2, SBP1, PGK1, TRX1, PDC1, SFK1, ASK1,
RPL40B, MLP1, GAT1, FRS2, ENO2, ENO1, YOR192C-C, RML2, RPS7A, RKI1, YHR214C-C, YHR214C-B, NDL1, HAP1, YOL103W-B, YML039W, SCW10, FKS3, TDA1, RPL7A, HAS1, YGR161W-C, RTS3, RHO5, SDS23,
PUT4, OLE1, PYK2, PHO23, BMH1, ACO2, SIS2, AIM29, OM14, YPR158W-B, YML045W, YDR316W-B, TDA3, RPS22A, BDF1, NCE103, YMR050C, CUS2, ICS2, YGR035W-A, YGR035C, CAX4, RPS16A, RPL13B, BBC1,
RPL24B, RNR4, VPS73, UFO1, RPM2, SLS1, RRN5, PUT1, YOR142W-B, YOR316C-A, FAA1, VPS71, YGR038C-B, MIM1, MDM38, LAG2, SDH9, PIR3, PIR1, ADP1, CIN1, YMR046C, YMR045C, YBL005W-B, YBL005W-A,
YDR098C-B, BUD31, ADH1, YNL284C-B, YNL284C-A, YDR365W-B, YDR262W, MHF1, DUF1, OPT2, LSM5, FTR1, RSM10, ENA1, PSA1, CYT1, RPS26B, CDC42, YPR148C, NCE102, YGR161C-D, YBR012W-B, ASF1, SPT8, SOP4,
RPS14B, ERG3, SWI1, IRC15, YJL028W, YJL027C, VPS53, RNR2, YHR175W-A, YHR173C, CTR2, SKN1, UBC9, UBC5, TGL2, NUP192, YLR264C-A, RPS28B, PMP3, YLR227W-B, SUR1, LCL1, YPR158C-D, HTB2, HTB1,
HTA2, CSI2, YIR018C-A, YDR261W-A, YHR033W, RPS4B, MNL1, ACO1, TKL2, UBC8, UBC12, UBC11, SPT7, SRF1, RPL41B, DCD1, BUR6, VMA3, RFT1, PIM1, HAP3, ASI1, RPA34, CIT1, THI20,
REC8, HAA1, ARG1, TOS3, FBA1, BLI1, GCD6, YOR289W, RPL39, VOA1, TIM9, YAP6, SWM1, SER1, RPS30B, PET9, FYV12, ARG80, ARA2, CYC3, CLN3, YLR326W, RPL38, COM2, COT1,
YLR159C-A, YLR157C-C, YLR156C-A, YLR154C-H, DDR2, YFR035C, PHO4, RPL12B, STP4, SIT4, PPX1, RAD16, CYC8, CAR1, YNG1, RPL3, TIM21, RPL26B, RPS9A, RPL21B, SES1, RPL41A, CAF40, ATG31, SUN4,
RPL9B, RPS12, PTP3, CYR1, CTK2, YNL018C, PUB1, RAD7, PAM16, MUD1, RPL8A, ARO5, YKL063C, MSN4, ARG3, TMA10, NMA1, GPM1, AHP1, SCW11, BUD9, RPL34B, FAR3, YDR261W-B, ESF1,
YOL019W-A, TOS7, YGR109W-B, YGR109W-A, CLB6, GRX3, ASN2, TDH2, SWC5, UGO1, RPL27B, YGK3, RPL25, LAF1, MET4, LGE1, LEU4, TYW3, YHL015W-A, RPS20, DUR3, YML6, RPS17A, IAT4, UBA2,
BCL1, YNL034W, AMD2, BUD22, OST5, MTC3, PRE1, FCF1, YMR206W, PFK2, PRY1, PEX25, PCL5, CIN5, SEC59, YPL068C, SLX8, RPL23B, RGL1, MNN1, YDL009C, APC11, TIM23, RPS2, NDJ1,
PMD1, CUP9, YLR108C, RPS23B, NAT3, RPL16A, RPL11B, MRP13, YHB1, PHO81, YGR174W-A, YGL039W, RPP1B, CBP4, ISA1, YOR394C-A, RPS9B, RPL21A, CMC4, TRM13, MDH2, GOT1, AAT2, YDL022C-A, DIA3,
UTP20, HCM1, TPO2, CBF2, ECM30, DIF1, CRH1, CAR2, PUT7, YLR278C, CHO1, UBI4, RUB1, ENT4, VMA6, RPL6B, YAL037W, YAL037C-A, RPL6A, CDC19, ATP1, RPS0B, FRE8, PUP2, RPS31,
YOR192C-A, PCL2, COG8, RPL42A, CBK1, YBR085C-A, RTA1, RPS0A, CIT2, CLB1, UPS2, RPL8B, FPS1, UTP22, TRF5, TOS6, RPL18B, SSA2, QCR6, POM33, YPR108W-A, THI4, RSM26, NAB3, GUP2,
COA2, AIM25, YOL155W-A, SLM4, ECM33, GAS1, EFT2, EFT1, ATO3, YOL107W, INO4, PIL1, MHO1, ORM1, SOL4, MGA1, ZWF1, GCN20, ASN1, YGR117C, RPS23A, FPT1, PRY2, QDR2, MRS3,
TSR4, TIP1, RSR1, MPD1, HXT5, PEX27, RPL32, ROX3, CSM2, TPO4, MOD5, ARP10, KRE33, FYV6, WSC4, OCA5, STF1, YOR365C, SCP1, RPL12A, RAD17, PRE7, FUI1, KRE6, YML054C-A,
YML053C, YIL102C, VPH2, SBA1, RPL26A, PTR3, CDC14, MPF1, ASK10, YIL054W, NOT5, GPP1, YOX1, TSA1, PHD1, TEN1, SPO13, SNU56, MRPS8, LOT6, AIM36, FBP1, YGR146C-A, ECL1, YDL007C-A,
RSF2, RPT2, EFM3, YER053C-A, PMT7, MON1, MCM1, YMR265C, TCM62, RSN1, PGM2, PGM1, HSP42, GLN1, YER158C, SIM1, TIM10, MRPL10, COS111, ACC1, YOR072W-B, YMR247W-A, TRM12, SGO1, RKR1,
GIS4, CIS3, SPO19, RPL5, THI21, HXT1, AQR1, ASC1, YPL060C-A, YJL114W, YHL009W-B, YHL009W-A, RPT6, ALG13, ADH3, YPR159C-A, MRPS35, GPH1, SPO73, ACA1, RHB1, NCA3, DIP5, RPS19A, RPL10,
HMG1, FMP25, BUD20, SEM1, HIS2, ARF3, KNH1, YMR230W-A, RRP5, RPS10B, MSS1, MRPL3, KEX1, ISD11, ARO8, DOT6, MMF1, MRPL22, MLH2, JJJ2, HHT1, HHF1, NOC4, YJL047C-A, DFP3,
UBX6, SAT4, GLC7, CWP1, IXR1, HKR1, PYC1, PUS2, HSP150, YOR387C, YKL068W-A, URA10, TIF4631, NPR3, DUR12, YGP1, MID2, SIS1, LST8, UGA4, STE6, CBT1, URA2, ICY1, UTR2,
AVT4, RCF2, YOP1, VHR2, URA4, SLO1, MIP6, ISC10, MSP1, PRM8, ERV14, MET17, YKU70, YAP3, RIT1, HIT1, RPL33B, HTA1, ADK1, YEF3, YDR034C-A, MUP1, SGT2, RPS14A, MSH4,
MNT3, SVP26, NTC20, ERV1, YIL055C, CMR3, YVC1, TCB1, SLU7, ERV15, YHP1, PPN1, RBP95, RPL4A, EDS1, BAP2, UBC6, STE23, SSM4, PFS1, ECM19, CCW14, YTM1, FSF1, FRE4,
ERP2, RPL15A, RPA135, ADE16, HOM6, CLB5, REV1, CDC26, SSN8, KSH1, YKU80, SPI1, PRK1, BMT5, YAP1801, SOL3, POC4, MPC2, KES1, YJR056C, CDC8, PHM7, PDS5, PTK2, APS2,
SLA1, PDR3, LDB7, SRP40, PTR2, SSU72, HYM1, GMC1, EMP24, CLU1, ADY4, COG2, YDR210W-A, RPS16B, RPS8A, RPS7B, AAR2, SOD1, ADO1, MIG2, YCS4, MDV1, SYC1, PCK1, GAC1,
TIM13, YAR1, HSP82, YKT6, RPL22B, PEX1, MIA40, MIX23, FLC1, CYC1, ANB1, PSH1, SDH6, RPI1, RHO3, HEM12, BAP3, ARO10, SPO77, RPP0, YJR115W, RSM7, RRG1, RPS13, RPL4B,
PSF1, PAN1, MSC6, GDS1, YBR196C-B, YBR196C-A, YBL044W, PGI1, ECM13, COR1, RPN4, CHO2, KAE1, HSC82, MBF1, BUD7, YNL054W-B, POR1, CGR1, TPI1, VEL1, SSF2, SEC10, HSP78, EST3,
BPH1, URA1, SKM1, CLB2, PPT1, MRH1, RPL31A, TOS8, DPH6, YJL077W-B, YJL077W-A, PRY3, NET1, MRM1, ICS3, HIS3, DED1, LDB18, FRE6, COF1, YGR067C, FET4, ATR1, RIM4, LAC1,
CAP1, YNL208W, YHR054C, YBR013C, RPL37B, RPC17, RIO2, PLM2, GRX7, CUP1-2, CUP1-1, CPP3, FES1, ARO3, UBC4, MRX18, PRP6, MIC19, DCV1, YNL146W, AMK1, SCW4, PMP2, MFA2, GTT3
